Cra
Escherichia coli K-12, iModulonDB, PRECISE 278

Regulator: Cra
Function: Central carbon metabolism
Category: Carbon Source Utilization
Method: independent component analysis of RNA-seq profiles; genes with weights of opposite sign move in opposite directions

Genes (15):
- fruB (fructose-specific PTS multiphosphoryl transfer protein FruB): weight +0.462
- fruK (1-phosphofructokinase): weight +0.375
- fruA (fructose-specific PTS multiphosphoryl transfer protein FruA): weight +0.366
- cra (DNA-binding transcriptional regulator Cra): weight -0.270
- ppsA (phosphoenolpyruvate synthetase): weight -0.202
- adhE (fused acetaldehyde-CoA dehydrogenase and Fe-dependent alcohol dehydrogenasealdehyde/alcohol dehydrogenase AdhE): weight +0.131
- psuG (pseudouridine-5'-phosphate glycosidase): weight +0.127
- epd (D-erythrose-4-phosphate dehydrogenase): weight +0.121
- psuK (putative pseudouridine kinase): weight +0.112
- gpmM (2,3-bisphosphoglycerate-independent phosphoglycerate mutase): weight +0.101
- pgk (phosphoglycerate kinase): weight +0.072
- fbp (fructose-1,6-bisphosphatase 1): weight -0.071
- fbaA (fructose-bisphosphate aldolase class II): weight +0.068
- yeaD (putative aldose 1-epimerase YeaD): weight +0.065
- nirB (nitrite reductase (NADH) large subunit): weight +0.064
